microRNA set: CERS6-AS1
Species: Homo sapiens
Database: miEAA, NPInter precursor

microRNAs (4):
hsa-mir-107, hsa-mir-148a, hsa-mir-148b, hsa-mir-6838
